cellular response to steroid hormone stimulus
Canis lupus familiaris, Gene Ontology annotations

Any process that results in a change in state or activity of a cell (in terms of movement, secretion, enzyme production, gene expression, etc.) as a result of a steroid hormone stimulus.

Identifier: GO:0071383
Parent terms: is a cellular response to hormone stimulus; is a response to steroid hormone; is a cellular response to lipid
Child terms with annotated genes: steroid hormone receptor signaling pathway (41); cellular response to corticosteroid stimulus (16); cellular response to progesterone stimulus (1)
Aspect: biological process
Evidence codes: IEA electronic annotation

Genes annotated directly: involved in, IEA (5):
ADTRP ATP1A2 MED1 NKX3-1 NR3C1

Further genes annotated to more specific terms (54):
- PADI2 (peptidyl arginine deiminase 2)
- OR51E2 (olfactory receptor family 51 subfamily E member 2)
- POU4F2 (POU class 4 homeobox 2)
- TMF1 (TATA element modulatory factor 1)
- ESRRG (estrogen related receptor gamma)
- ESRRB (estrogen related receptor beta)
- CASP9 (caspase 9)
- PDE3A (phosphodiesterase 3A)
- RXRG (retinoid X receptor gamma)
- SSTR5 (somatostatin receptor 5)
- ESR1 (estrogen receptor 1)
- ZDHHC7 (zinc finger DHHC-type palmitoyltransferase 7)
- RWDD1 (RWD domain containing 1)
- ESR2 (estrogen receptor 2)
- KLF9 (KLF transcription factor 9)
- ZFP36L2 (ZFP36 ring finger protein like 2)
- GSK3A (glycogen synthase kinase 3 alpha)
- DAXX (death domain associated protein)
- CCDC62 (coiled-coil domain containing 62)
- FAM107A (family with sequence similarity 107 member A)
- SAFB (scaffold attachment factor B)
- CALCOCO1 (calcium binding and coiled-coil domain 1)
- UBR5 (ubiquitin protein ligase E3 component n-recognin 5)
- AR (androgen receptor)
- ZFP36L1 (ZFP36 ring finger protein like 1)
- DDX17 (DEAD-box helicase 17)
- ABHD2 (abhydrolase domain containing 2, acylglycerol lipase)
- PCK1 (phosphoenolpyruvate carboxykinase 1)
- RXRB (retinoid X receptor beta)
- ANXA1 (annexin A1)
- PAQR8 (progestin and adipoQ receptor family member 8)
- DDX5 (DEAD-box helicase 5)
- NCOA1 (nuclear receptor coactivator 1)
- TFAP4 (transcription factor AP-4)
- SSTR2 (somatostatin receptor 2)
- SCGB2A2 (secretoglobin family 2A member 2)
- ESRRA (estrogen related receptor alpha)
- AQP1 (aquaporin 1)
- ZMIZ1 (zinc finger MIZ-type containing 1)
- PAQR7 (progestin and adipoQ receptor family member 7)
- NEDD4 (NEDD4 E3 ubiquitin protein ligase)
- PPARGC1B (PPARG coactivator 1 beta)
- PHB1 (prohibitin 1)
- PGR (progesterone receptor)
- GSK3B (glycogen synthase kinase 3 beta)
- NR3C2 (nuclear receptor subfamily 3 group C member 2)
- PCK2 (phosphoenolpyruvate carboxykinase 2, mitochondrial)
- ZFP36 (ZFP36 ring finger protein)
- UBE3A (ubiquitin protein ligase E3A)
- RXRA (retinoid X receptor alpha)
- TRIP4 (thyroid hormone receptor interactor 4)
- VPS54 (VPS54 subunit of GARP complex)
- WBP2 (WW domain binding protein 2)
- GPER1 (G protein-coupled estrogen receptor 1)
